GABA biosynthetic process
Rattus norvegicus, Gene Ontology annotations

The chemical reactions and pathways resulting in the formation of gamma-aminobutyric acid (GABA, 4-aminobutyrate), an amino acid which acts as a neurotransmitter in some organisms.

Identifier: GO:0009449
Synonyms: 4-aminobutanoate biosynthesis; 4-aminobutanoate biosynthetic process; 4-aminobutyrate biosynthesis; 4-aminobutyrate biosynthetic process; GABA biosynthesis; gamma-aminobutyric acid anabolism
Parent terms: is a amino acid biosynthetic process; is a non-proteinogenic amino acid biosynthetic process
Aspect: biological process
Evidence codes: IBA biological aspect of ancestor; IDA direct assay; ISO sequence orthology

Genes annotated directly (3):
- Gabrb3 (gamma-aminobutyric acid type A receptor subunit beta 3): acts upstream of or within, ISO
- Gad1 (glutamate decarboxylase 1): involved in, IDA PMID:1924335; IBA; ISO
- Gad2 (glutamate decarboxylase 2): involved in, IBA
